# 1-phosphatidylinositol-3-kinase activity

Organism: Macaca mulatta
Source: Gene Ontology annotations
Aspect: molecular function
Evidence codes: IBA biological aspect of ancestor; IEA electronic annotation

Catalysis of the reaction: a 1-phosphatidyl-1D-myo-inositol + ATP = a 1-phosphatidyl-1D-myo-inositol 3-phosphate + ADP + H+.

Genes annotated directly (2):
- PIK3CG (phosphatidylinositol-4,5-bisphosphate 3-kinase catalytic subunit gamma): enables, IBA; IEA
- ATM (ATM serine/threonine kinase): enables, IEA

Genes annotated directly: enables, IEA; IBA (7):
- PIK3C2G (phosphatidylinositol-4-phosphate 3-kinase catalytic subunit type 2 gamma)
- PIK3C2A (phosphatidylinositol-4-phosphate 3-kinase catalytic subunit type 2 alpha)
- PIK3C2B (phosphatidylinositol-4-phosphate 3-kinase catalytic subunit type 2 beta)
- PIK3CD (phosphatidylinositol-4,5-bisphosphate 3-kinase catalytic subunit delta)
- PIK3CA (phosphatidylinositol-4,5-bisphosphate 3-kinase catalytic subunit alpha)
- PIK3CB (phosphatidylinositol-4,5-bisphosphate 3-kinase catalytic subunit beta)
- PIK3C3 (phosphatidylinositol 3-kinase catalytic subunit type 3)

Identifier: GO:0016303
Synonyms: 1-phosphatidylinositol 3-kinase activity; PI3-kinase activity; PI3K; PtdIns-3-kinase activity
Parent terms: is a phosphatidylinositol kinase activity
